# Sumf1

Organism: Mus musculus
Source: miEAA, miRTarBase mature

microRNAs (3):
- mmu-miR-743b-3p
- mmu-miR-743a-3p
- mmu-miR-488-3p
